Organism: Macaca mulatta
Source: Gene Ontology annotations
Aspect: molecular function
Evidence codes: IEA electronic annotation

Genes annotated directly (1):
- ENOSF1 (enolase superfamily member 1): enables, IEA

GO term: L-fuconate dehydratase activity
Catalysis of the reaction: L-fuconate = 2-dehydro-3-deoxy-L-fuconate + H2O.
Identifier: GO:0050023
Synonyms: L-fuconate hydratase activity
Parent terms: is a hydro-lyase activity
